Term: lymphatic system cancer
Species: Homo sapiens
Database: DISEASES (Jensen lab), knowledge channel; confidence from 1 to 5
Description: An immune system cancer that is located in the lymphatic system and is characterized by uncontrolled cellular proliferation of lymphoid tissue.
Identifier: DOID:0060073
Parent terms: is a immune system cancer; is a lymphatic system disease
Child terms with annotated genes: lymphoma (19)

Genes annotated directly (9):
- ACTB (actin beta): confidence 2, AmyCo
- ACTG1 (actin gamma 1): confidence 2, AmyCo
- CXCR4 (C-X-C motif chemokine receptor 4): confidence 5, MedlinePlus
- KRT1 (keratin 1): confidence 3, AmyCo
- KRT14 (keratin 14): confidence 3, AmyCo
- KRT5 (keratin 5): confidence 3, AmyCo
- MYD88 (MYD88 innate immune signal transduction adaptor): confidence 5, MedlinePlus
- SAA1 (serum amyloid A1): confidence 4, AmyCo
- SAA2 (serum amyloid A2): confidence 4, AmyCo

Further genes annotated to more specific terms (10):
- AAMP (angio associated migratory cell protein)
- B2M (beta-2-microglobulin)
- BRAF (B-Raf proto-oncogene, serine/threonine kinase)
- CCND1 (cyclin D1)
- FCRL4 (Fc receptor like 4)
- FGFR3 (fibroblast growth factor receptor 3)
- IRF4 (interferon regulatory factor 4)
- LIG4 (DNA ligase 4)
- MAF (MAF bZIP transcription factor)
- PWWP3A (PWWP domain containing 3A, DNA repair factor)
